# viability: decreased (iron(3+))

Organism: Saccharomyces cerevisiae S288C
Source: Saccharomyces Genome Database phenotype annotations

Genes whose perturbation gives this phenotype (1):
- YFH1 (ferroxidase): null, classical genetics, reversed by inclusion of free-radical scavenger N-acetylcysteine (NAC) PMID:12019217

Parent terms: is a viability: decreased
